abdominal obesity-metabolic syndrome
Homo sapiens, Rat Genome Database disease ontology annotations

A syndrome that is characterized by abdominal obesity, blood lipid disorders, inflammation, insulin resistance or full-blown diabetes, and increased risk of developing cardiovascular disease.

Identifier: DOID:0060611
Parent terms: is a autosomal dominant disease; is a Metabolic Syndrome; is a Abdominal Obesity
Child terms with annotated genes: abdominal obesity-metabolic syndrome 3 (1); abdominal obesity-metabolic syndrome 4 (1); abdominal obesity-metabolic syndrome 1 (10)
Evidence codes: EXP inferred from experiment; ISO sequence orthology; ISS sequence or structural similarity

Genes annotated directly (2):
- PPARA (peroxisome proliferator activated receptor alpha): EXP from CTD PMID:15309680
- PPARGC1A (PPARG coactivator 1 alpha): ISO PMID:23320128

Genes annotated directly: ISS from MouseDO (9):
ACSM3 CTF1 GUCY2C LEP NEIL1 PPARG PRKCI SIRT3 SLC2A9

Further genes annotated to more specific terms (11):
- ATP2A2 (ATPase sarcoplasmic/endoplasmic reticulum Ca2+ transporting 2)
- BAX (BCL2 associated X, apoptosis regulator)
- BCL2 (BCL2 apoptosis regulator)
- CELA2A (chymotrypsin like elastase 2A)
- DYRK1B (dual specificity tyrosine phosphorylation regulated kinase 1B)
- FADD (Fas associated via death domain)
- FAS (Fas cell surface death receptor)
- LPL (lipoprotein lipase)
- MTTP (microsomal triglyceride transfer protein)
- TLR2 (toll like receptor 2)
- TP53INP1 (tumor protein p53 inducible nuclear protein 1)
